# BAP1 (BRCA1 associated deubiquitinase 1) (part 2 of 2)

Organism: Homo sapiens
Source: TFLink, small- and large-scale evidence

Targets, continued:
PAGR1, ORC4, CUTA, EXOC7, TRAK2, NELFE, FUNDC2, STARD3, SETDB1, TOP3B, COMMD2, CYB561A3, MRPL55, RITA1, PPIL4, COPB2, NUP37, MTA3, ZNF2, UBE2F-SCLY, RAB5IF, FADS2, MAP1A, MITD1, ISCU,
SNX30, ZNF615, FBXO28, RCN3, ZNF286A, FYTTD1, EZH1, DCP1A, R3HCC1, ARFGAP3, NDUFA11, TANK, TRIAP1, CDKN2D, COPS6, RBMXL1, TMC4, ANKRD52, TBC1D5, MYO1C, REL, ZNF74, GDI2, ATN1, FBXO8,
DCP1B, ODAD3, BNIP2, POLE, PKIG, LTV1, EARS2, SF3B2, PRKN, IST1, PKMYT1, SKP1, DFFA, BCL7B, TSSK6, WIPI1, TMEM138, SH3BP4, HTD2, HDGF, NOL8, COMMD6, DHX30, ERCC1, UBE2I,
MAP4K1, PRDM4, CWF19L2, SEPTIN11, EIF2A, MDH1, ASDURF, KIAA1143, POLR3E, SURF4, MRPL24, SMYD5, EIF3D, INTS10, ZNF460, UPK3BL1, POLD3, PIN1, SIVA1, ELAVL1, PDE8A, PTPRK, ZNF70, RWDD3, ZNF253,
ZNF740, SSRP1, ZNF85, NUCB2, VPS13D, HDGFL2, PTPN11, PAIP2, CENPU, USP13, PDE12, CPSF4, RNF123, SNRNP200, SNAPC4, GMEB2, NDUFA10, ZNF850, ATG5, C5AR1, PTBP1, KIAA0586, TM2D1, FHIP1A, LRRFIP2,
NSL1, PIGF, SELENOH, NUB1, CTNNA1, POLE4, UFM1, SHLD3, ECE2, ZBTB34, DHFR2, HMGN2, SLC35H1, UBE2B, CCDC159, PANK4, BFSP1, EFTUD2, THAP6, ODR4, SPPL2A, ADAT2, BBX, SAMD11, WBP1L,
MTRF1L, NOL9, ASB6, NDUFS7, ZNF197, EIF3G, PISD, KCNB1, ST3GAL2, LMAN2, CISD3, ENPP4, RSRC2, CAMK2G, ZNF461, CCDC14, RPL3, MAZ, MRPS11, FBXO22, TRMT61B, VPS4B, RAP1B, SNRPF, MATCAP2,
IER5L, RRP12, VEPH1, ATP5MF, AGBL3, PRRG2, INO80B, G6PC3, GFER, RAB5C, DTWD1, TTC27, GNAI2, ZDHHC5, UBQLN4, MRPL38, EIF2S3, MSANTD4, YPEL3, GNB2, DGLUCY, MED9, RIC8A, ITGAE, INAVA,
TRAM1, CFAP36, LMBRD2, CFAP46, DERA, SRSF5, MARK4, RBM17, FUZ, ZNF514, FSCN1, FBXO45, DUSP11, TPM3, TDP2, ZNF559, CIPC, STRADB, CHTF8, C6orf89, UFSP2, ODAD1, C18orf21, ZNF865, DDX23,
TTC14, TMEM87B, NEK2, NAALADL2, HECTD1, THAP8, MTRF1, NIPSNAP2, MYADM, HMGB1, SNAP47, CWC22, TAF12, ZNF136, FBXW11, EWSR1, SMIM13, ACSS2, DIABLO, PDHB, SYNGR2, QTMAN, USP16, ZC3H3, ZNF837,
EML2, ELP1, RPS24, SRFBP1, PSMD7, PLAC1, RRP1, FDXACB1, UBA2, TUBGCP5, GABARAP, INTS13, STYXL1, CTU1, NRDC, CACTIN, ATXN1L, RCN1, HNRNPDL, CDK13, GSE1, RBM18, ASPSCR1, PIH1D1, C8orf58,
YWHAZ, GATC, ZNF490, MNT, TSSC4, MRPL33, ATL2, SUGP1, TRPC4AP, RFX2, ZGPAT, NOS3, DBR1, GLOD4, DKKL1, TBCA, OFD1, AK2, STK3, ARB2A, PPP2R5E, FAM174A, BLOC1S5-TXNDC5, RBM28, PRIMPOL,
KCMF1, ZNFX1, YLPM1, PGK1, CPSF3, TRMT61A, COPS5, VPS37A, DPP9, TRAPPC10, NCOA3, EOLA2, BCAS3, TMEM256-PLSCR3, SMARCD2, PPEF1, HSPA12A, TCEA1, MGRN1, VPS45, RNF135, RNF19A, TTLL4, CMTR1, SRP54,
MMADHC, PHLDB1, ABCF2, MICOS10, ACAD9, HSP90AB1, ZNF596, GOT2, ETV2, TERF2IP, SLC11A2, ANAPC2, INO80C, RNF113A, METTL3, PPP1R2, ZFX, ITSN2, NAA40, GIN1, MAML3, MPST, DCTN5, DPP8, TMEM167B,
DNAI7, MRPL16, TMEM168, SLC9B1, SEPTIN2, TCEANC, CDADC1, CLDN16, CAND1, SS18, STAT3, KNOP1, GET3, PROSER3, BRD2, PA2G4, CTU2, FSIP1, PSCA, TUFM, SLC25A32, MAGOHB, ZSCAN22, GATB, OXNAD1,
ANKRD13C, RPL26L1, KNTC1, ZBTB45, HSPH1, TGIF2, FANCM, PLPPR2, PHF8, PFDN4, TNKS, NAE1, ARHGAP1, ARHGEF19, MTIF2, CTNNB1, KLF10, LIG1, GEMIN7, RAB34, TIGD6, CCNDBP1, SRI, DNAI1, RNF213,
DLL1, CCDC117, AP2S1, MRPL58, SFSWAP, ETV4, CALM1, NUDT5, TRIP10, DIXDC1, DUS1L, KIF15, ATAD2B, BLZF1, PIK3R3, AMBRA1, ATG4C, BNIP1, HASPIN, ABHD17B, LSM5, NDUFA13, SLC25A16, GXYLT1, SYP,
CCDC163, ZNF225, UIMC1, ST13, NDUFS1, USP48, CPSF7, GPC4, SPG11, ZNF512B, SAP30BP, KDELR1, MCM10, NLN, PAIP1, ALDH4A1, WIPI2, DEF8, SYT7, NDUFV2, RACK1, MCMBP, SAR1B, FTO, PPIL2,
ZNF846, ZNF451, ADGRL1, ZNF614, SMAD5, MIPEP, TGS1, ZNF10, CNPY2, MYH10, NMNAT1, PPP4R3B, NDUFB7, ZZEF1, NCBP3, CCDC59, CHAF1A, ATP6AP1L, SMARCC2, OTUB1, PRKAB1, PSMF1, ZNF616, KNL1, IARS2,
ATP5PF, KAT6A, DENND1A, B3GAT3, PSMD1, ELOVL6, PHYHD1, ULK4, ZCCHC9, NIP7, UBB, NDUFAF6, SNRPG, STK24, TMEM198, BAIAP2, NR4A2, UBE4B, COG5, RAD52, CEP95, NOP10, EEF1AKMT4, PXN, SGO2,
PRCC, NIPA1, TPST1, CENPB, RTF2, LYPLA2, ACBD5, RNF170, BUD31, GTF2H3, TP53, PPP2R3B, C21orf91, INTS14, NAV2, GPATCH3, NOL11, HPF1, TBL3, THBS4, RPL8, PIGU, EDF1, CRTC1, RPL36,
CD320, ADGRE3, ARID4A, NDE1, BORCS7-ASMT, SYNGAP1, RANBP2, MRPS10, LANCL2, BORCS7, TRAPPC4, TRIP13, SEC22C, CCAR2, POLR2L, ING4, LAMTOR3, DNAJB2, TMEM11, AMOTL2, NOP14, BANP, ARHGAP11B, TFAP4, VASP,
MRPS33, NUP214, BAG3, TMEM129, UBXN1, KCTD6, MAP3K7, FAM91A1, PEMT, MSH6, ACOT13, EPB41L5, TIMM9, BBS5, ZNF148, TSPAN10, SEMA4C, HAP1, FAM89B, RAB12, COQ7, MMACHC, ANKRD6, ZDHHC1, NAA35,
PSTK, PRAME, USP4, SMUG1, DMGDH, NFYC, MED6, SPRYD4, MLEC, RHOT2, KLHDC10, ZZZ3, DDIAS, FAM149B1, SLC27A4, HUS1, TJP3, EEF1AKMT3, ZBTB24, ANG, THUMPD1, RFX1, MOCS3, FGFR1OP2, COX15,
MYL12A, ATP6V1G2-DDX39B, GGA1, SRSF11, MRM3, SLC7A5, SOX7, POLR2A, SMARCA4, C18orf32, TTC23L, POLR1C, TRIM41, SLC27A5, ZNF319, GMPR2, ATG13, TOMM6, E2F6, APPL2, DDX42, ECSIT, LATS2, VAMP7, MAPK14,
HCFC1, OGA, TTI1, LRPPRC, ARID3B, ABR, WFDC3, CALM2, MOSPD3, CALD1, GTF2H1, ZC3HC1, C2CD5, RRS1, SIRT6, RPE, RPS6KB2, RPS6KA5, EFCAB10, BCAS4, ZKSCAN2, KCTD18, ZNRF3, UBFD1, NDUFV1,
ANAPC5, HERC3, ERFE, GTF2B, FLCN, DENND2B, SDHD, CHLSN, UQCRH, SP3, CTNNBL1, NFKBID, DNAJC2, RALGAPB, CLK1, NCBP2, PTEN, KDSR, IREB2, GMCL1, PSMB6, PTPRA, FERRY3, ZNF791, ZNF554,
THOC5, SOX6, PRPSAP1, ZDHHC14, RAB1A, PAQR4, JPT2, VPS28, CCDC69, MED31, FAM50B, LIG3, C17orf100, ZNF653, CLEC16A, RAP2A, GTPBP10, KRABD3, CDK12, TMED2, ADGRV1, WWC2, EPG5, DDX59, JADE1,
UBAP2L, ETF1, SCAMP1, RTN4IP1, PRPF6, FNTB, FBXL17, SDK1, SHANK2, ZNF141, IZUMO4, GTPBP4, CDC50A, NSUN3, UBQLN1, ZNF627, TFEB, NFIB, TAOK3, SS18L1, ARL8B, FZD5, FOS, H3-3A, PPP6C,
TMEM230, HIF1AN, KYAT3, ILF3, CLN8, CACNA2D4, POP7, CCDC174, VCPKMT, IER2, ZFYVE28, CTH, TAS1R1, PMVK, DDX47, SAP30, MRPL20, HSF1, EXOSC4, GLIS3, SARS2, KBTBD7, CLPB, RFC2, MTHFD2L,
KIF9, GRPR, FAM114A2, MRPL40, TM9SF4, THRAP3, YOD1, HMGN5, RPL38, TERF2, PHF7, DNAAF3, MRPS7, METTL9, TOB2, USP7, APTX, CYB561D2, TWNK, YME1L1, HMGXB3, IPO8, TAF5L, ZNF524, CHMP6,
PFN2, KMT2A, KLHL21, LRRC27, VWA8, ARID4B, MTPN, POLR2E, PRRC2B, CTR9, SENP1, ARL14EP, ZDHHC18, LSG1, NOL7, B4GALT4, MRPL34, POLR2C, NDUFB10, GSTCD, SMC3, WDR45, PEX39, EIF2S2, SPRED2,
MALSU1, TRIM68, DUS4L, OTUD1, GOSR2, CDCA5, TRIM35, PPP6R2, SEMA6A, JMY, ERH, CNST, ALOXE3, EIF4A1, BBS1, GNAL, LNP1, KCNIP2, ACTR10, CDC40, FAM222B, TMEM218, SPIRE2, UCKL1, FOXK1,
RFC1, PDCD11, UBE2Z, RSF1, SMC5, IFT74, PHF5A, GGCT, TIMM13, TAF15, AMDHD2, ZNF718, TSLIG2, TFE3, RWDD1, DHTKD1, CBX3, RNF115, PRPF31, CNKSR3, UBALD1, PPP6R1, STK32C, REPIN1, RNF168,
KCTD9, AKR1B1, SCAF8, PTPN4, ZNF628, DGKZ, GRK6, GGT7, SLC35A3, VIRMA, VMAC, RPS17, ZBED11, ECD, BCKDHA, MED23, KATNBL1, RPL26, UTP6, MIDN, ZFAND6, H2AZ1, ZFP62, ZNF568, DNAH2,
RPL37, USP20, TMEM187, ITGB3BP, UTP4, ZNF544, UROD, ZNF426, ZNHIT6, VTA1, ETFA, LACTB, ZBTB6, SUPT16H, SOCS3, FAM228B, CEP290, FAM193B, TBPL1, SMARCAD1, MAP2, YWHAG, CRIM1, SLC39A1, MRPS17,
GUSB, CNIH2, HDAC8, TVP23B, VPS26C, FRAT1, NCOA4, MSX1, HPS5, N4BP1, GALK2, ZNF226, SUPT20H, ZMPSTE24, NDUFB5, CNOT7, OGFOD2, EEIG2, LPXN, ARL4A, SRP9, MADD, PARPBP, CCDC137, NSUN6,
INSR, ALG3, ZNF26, IRF7, NHLRC1, TUT1, YDJC, C5orf34, TOMM40, GPT2, GZF1, GNAS, TAF1D, BCL6, RTEL1-TNFRSF6B, ATMIN, INO80B-WBP1, RUFY2, THOC7, PHRF1, PIERCE2, SEC14L1, UBA1, HIBCH, C7orf57,
PDCL3, ANKRD24, LRRC37A3, REX1BD, WDR83, OARD1, CLUH, DENND6B, SPRY2, CCP110, PICK1, HYAL2, CCDC191, GSTP1, RPL27A, MFN1, IPPK, SLX4, UBOX5, MPLKIP, USP24, MED4, WIPF2, NEK9, RCC2,
SRSF3, H2AC7, TTC23, MAN1A2, FRS3, DNAAF19, ORMDL3, LMBR1, CSTF3, SGMS2, DLX5, FRMD6, PTPN23, NLGN2, NAT10, USP15, CREB3L4, RAB6A, TSNAX, STAM2, DIS3L2, SCMH1, PRXL2C, POLR3C, ZNF317,
LONP2, TSR3, TOR1AIP2, DNAJC25-GNG10, PHLPP1, FBXO15, TMEM79, KDM5A, C1QBP, IDNK, TBCEL, UNC5A, BRWD1, UTP25, DARS1, SPACA9, WDR54, RSRC1, STK16, STK36, MAP3K10, ANKFY1, TRNAU1AP, PRKDC, AP3M2,
TMEM161B, PTCD1, NUP107, NABP2, PPP1CA, AVPI1, XPO1, UTP23, WRAP53, ANO10, GPR108, NUCLEOLIN, TMEM178A, STAG2, PEX19, EIF2B5, ZNF195, TSPAN3, PPP6R3, ZFTRAF1, MRPS31, USP19, LARP4, FBXL20, RANBP9,
ZNF48, ERCC2, FBXO25, PCNX3, SPATA20, ZNF292, FAT1, TARDBP, EPC2, RPS7, ZNF707, CRACDL, LRRC31, ABHD5, GOLM2, NDUFB1, SPHK2, SLC25A3, MAPKBP1, NPRL3, THEM4, ZNF155, TCP1, FBXO38, OSTM1,
TMEM175, STPG1, LRRC23, BRD10, MMUT, ALG10B, CTDSP2, RABL2A, RFC3, SLC38A2, MTRES1, BRD9, RBPJ, TBCCD1, CDCA2, ZNHIT3, AP4M1, TMEM192, CTDSPL2, SVBP, PSME3IP1, CSTPP1, TXNDC15, LUC7L3, PLK3,
PPP4R3A, NUP153, RBL1, CPEB4, GPR146, KCNJ4, CCDC88B, KANSL3, RB1CC1, KARS1, SLC2A8, ERVK3-1, ZNF891, IDH3B, AKIRIN1, GORASP2, CDC5L, ARPP19, RAD9B, CCDC43, OPLAH, TRMT10C, SIAH2, ENO1, TMEM68,
JRK, SLC60A2, RPL24, STAT1, SLC12A6, UBXN7, YIPF4, RNPS1, ASF1A, CDK11B, LTA4H, SLC44A2, ASXL1, SNAPC3, VAV3, TBX18, COX8A, ATPAF2, EBNA1BP2, DDAH1, WDR77, RNF167, FBXO32, COG4, FAM110A,
COG3, SKIC2, CWF19L1, LRRC40, ZNF557, DSTYK, TPRA1, CNP, EEF1AKMT2, ALKBH2, NSUN4, CLDN1, CHMP7, PRSS27, ALKBH8, SPATA17, SUDS3, FBXL12, OSCAR, SLC3A2, DOCK7, BKGD, ZNF572, DHX16, DYNLL1,
CIC, CYB5D1, AQP7, ADAT1, KLF6, DHPS, TMEM186, ZNF585A, ARL6IP1, NCAPD2, ARMH3, WASF1, TBC1D15, PHKA2, HECTD3, UGGT1, TUBE1, METTL13, CCDC47, TBCD, EIF2AK1, KDM3B, CRKL, FAM8A1, EMC3,
WDR43, SEPTIN10, GOLGA5, PPT2, CFAP99, CCT5, KLHDC2, SSU72, PDCD2, CHD9, CDC25B, CREBRF, SRXN1, IMPA2, DRC4, CDK8, MTA2, MED1, GPCPD1, BMPR1B, GLRX5, RSBN1, EIPR1, CCDC85C, SNRPD1,
NPDC1, ZNF165, ATG101, MRPS24, PDGFC, PRELID3B, RNF8, MIDEAS, RPL18, GAN, AFF4, TNNT1, TMEM245, WDR13, HDAC7, HEMK1, PTDSS1, ZFAND3, NLK, MDM4, EIF5A, C12orf76, MAP3K12, BRF2, MDC1,
CARS2, ETFRF1, PSMA1, NAT14, ARMC8, AP3S2, IFTAP, MRPL19, TCEANC2, ACBD4, SACK1D, BUD13, STOML1, UTP3, RPUSD2, PIGQ, BTD, UBXN2A, NUP98, PAXIP1, ORC6, PSMC2, SP2, ZNF414, RPS21,
PYURF, CSPP1, TMEM203, VANGL2, SLC25A26, MRPL47, ZNF280C, TPRKB, COQ2, MRPL51, MYL6B, VARS2, ID4, PPIL3, PGBD4, SDHAF3, ILF2, SLC35B4, JAK1, TRMU, EIF3K, RNASEH1, NXF1, MAG, USP3,
MOK, RNF26, PPP1R3B, USP30, TTF2, POU2F1, WEE1, KIF27, SEC13, SYMPK, KDM1A, USP14, C2orf42, XPNPEP3, GMFB, PLAGL2, INTS12, MASP2, TTC21A, EEF1B2, TPM1, TRAPPC6B, METTL25, AP1B1, SUMO2,
NFATC1, SBNO2, SHPRH, U2SURP, ARHGEF12, USP39, HM13, CNTD1, C11orf65, ZNF3, LRRD1, DICER1, ABI2, RALGPS1, MIS18BP1, TEFM, SGTA, MBD3, EMC7, MBTPS1, RPL5, LRPAP1, MRPS27, IQGAP2, ENOPH1,
GLMN, HMBOX1, UXT, DDX21, WDR74, PRDX2, SPRYD7, LRSAM1, RNF44, PHF23, CLASRP, GPS2, DDOST, ATF2, HACD3, PEF1, NTHL1, CDS1, SF3A3, DPH3, HSPE1, WNK1, NMT1, MRPS18C, CGGBP1,
SH3BP5L, HELLS, HSPA6, AP2A2, GDF5, SLC9A8, ERMARD, EPS8, CDK7, HCCS, RBM45, MARF1, RAB29, LEMD2, ARFRP1, TMEM41A, MOB3B, WARS1, RLIM, C3orf38, DUSP12, STMP1, FMC1, PSMG2, GLIPR1L2,
FRG1, USP42, QRSL1, CMIP, ZNF251, GFM2, EFCAB7, KDM5C, RABGGTA, SLC25A36, NAA38, TBC1D19, GID4, RBM42, BAK1, GSPT1, PGAP2, ASPH, GRWD1, ZNF280D, GSTO2, ATXN10, SETD1A, CREBZF, FBXO16,
FAM222A, PAPSS1, CRBN, TNIP2, LRRC47, ZNF439, ZC3H4, IFT172, MTG2, PIDD1, TBL1XR1, BET1L, SRCAP, MPDU1, SNRPB2, PXYLP1, SLC39A9, DIP2A, ACP2, MFSD8, TRAF6, YTHDC1, SUGCT, SKA2, PEX11B,
ACVR2B, HEXD, USE1, RBM25, MAP7D1, SPRING, RAI1, ATP6V0D1, RARS1, SIGIRR, SLC12A5, UBR7, ELL3, CALCOCO1, BAP1, ZNF583, SUMF1, UBA52, MAD1L1, RER1, RPS16, STAT2, PPP1R37, SLC35E1, RPL17-C18orf32,
PPM1H, ATP5MC1, RCBTB2, HMGXB4, CHIC2, FBXW2, ANGEL1, MAPK8IP3, GRK4, SRRD, TMEM106B, TBC1D12, ANKRD17, DPM2, MPHOSPH10, FAM107A, LRP11, CIAO3, SPEF2, C8orf82, UBXN2B, PAAT, VPS13B, COMTD1, BMF,
S100A11, STRIP1, PTPN21, USP2, UBC, INTS9, PHB2, MRPL53, EEFSEC, CBX1, SPDL1, HOXA7, GPANK1, PEX10, PATZ1, SEZ6, NOXA1, PTPRD, TRMT1, SPATA1, ZNF525, CHD2, C4orf36, RNF144B, SRR,
ZFAND4, TMA16, UNC50, NUDCD1, ABITRAM, SRRM3, DNAJC24, PDSS2, PSMD11, PIPOX, BTBD10, KIF22, ARHGAP4, C1orf35, NELFA, ZC3H14, C11orf71, CSRP1, PUM3, VCPIP1, EXOC2, MTMR14, ADPRHL1, CCT4, TRIM5,
TBX6, FAM220A, ABCF1, ZDHHC16, ZNF606, RPS20, AURKA, CUEDC2, CLCN6, ARIH2, LARS1, CNGA4, PCYT1A, ENPP3, GALNT10, ZWILCH, ICE2, FAHD2A, TRMT10B, NBEA, C6orf62, SPIRE1, ZNF331, NOSIP, HCFC1R1,
UBE4A, TMEM126A, PTPN9, RPS19, ARHGAP5, ATP5PB, CUL4A, ZNRD2, NDC1, REXO4, MYDGF, SF3B3, PALB2, BAZ2A, PALS1, CITED2, ATP5ME, HEXA, HELQ, TFAP2A, CELSR3, CES2, FAM133B, CACNA1H, TUBA1B,
SEC61B, LMTK2, CASP9, RSBN1L, GLI4, FBXO5, AKAP17A, SMU1, PIK3CA, ZNF419, CDK11A, NCKIPSD, ERP27, HIBADH, DHX35, BOLA1, EEF1D, RPGRIP1L, ADRA1A, SLIRP-OT1, MIER1, METTL1, BIRC5, ARPC4, ATG2A,
ATP6V1G1, WDFY3, PES1, SYAP1, CLPTM1L, EPN1, JUNB, EYA3, LIPT2, VPS35L, CCNY, CHRNE, RFWD3, H1-10, P4HB, MYO5C, SDAD1, TTI2, CAMLG, HDLBP, KRR1, QTRT1, PRKRIP1, PKNOX1, GFI1B,
QRICH1, ZNF587B, POM121, IRS2, DYRK1A, HSPE1-MOB4, CDK4, SUPT5H, LIG4, TNPO3, NDUFC2-KCTD14, TIPRL, DNAJB6, RABAC1, ASH1L, RFC5, CGRRF1, GIGYF2, TMEM200B, ZRANB3, FAM53C, NACC1, FPGS, CCDC34, PACS2,
RPL17, REXO2, NARS1, CNNM3, NIF3L1, TOR1B, TYK2, PACRG, SLC46A1, TAF3, NDUFA7, KIAA0753, SYCE3, NCAPG2, ZNF367, ZBED8, TTC21B, CEMIP2, TCEA2, TLN2, PRMT3, ZNF710, ESYT1, ZC3H7A, CFAP418,
OCIAD1, USP8, PRKRA, GOLGA3, DYNLT2B, DIAPH1, STRBP, THOC1, BRD3OS, MRPL21, FGFR4, PSKH1, PLEKHJ1, PHF13, IFRD2, ARPC5L, ZNF112, B4GALT7, MRPL48, HEATR5A, HSPG2, ECI1, SENP5, ATG7, COPS9,
UBE2G2, ARHGAP45, SNX12, ZNF350, WDR18, TPGS2, DMKN, SPOP, PAXBP1, EMC4, EEF2, SEPTIN1, HARS2, KCTD10, UBL7, ZNF205, GTF3C3, BBC3, MTERF3, HTT, ZNF484, PPP1R11, NDUFA3, IFT140, TK1,
AP1G1, MYCBP2, TBC1D17, SLC24A1, TEAD1, TMEM179B, GATAD2A, FAAP20, RPS3A, TTC3, MAIP1, SCAND1, C19orf12, SNX8, FARSA, SLC4A10, KNSTRN, MCF2L, NAPEPLD, OSBPL8, TIMM50, STX18, PIK3C3, ZNF354C, TMEM69,
ABHD18, XRCC5, THAP2, RPF1, APRT, NBN, NECAP1, BRD3, MTMR9, CDC27, MRPL30, USP54, ZMIZ1, TMEM51, NFATC2IP, CMC2, TST, CYB561D1, PLA2G6, SNRPD3, MTHFR, TTC17, PPP1R8, F8, POLG2,
H6PD, ISY1, SLC22A5, DHX33, DCTN6, PRAF2, KCNQ2, PINX1, ERICH6, MEN1, CAPS2, ANKRD18A, PCID2, PNPLA8, TSLIG1, PKIB, NME1, ZFP91, POLR1G, PKD1, SNF8, ZBTB43, MORF4L1, SAE1, KMT5A,
WAC, REXO1, TBC1D14, ORC1, TRIM23, MINDY2, TLCD3B, NKIRAS2, POLR2M, USB1, UBXN6, ZNF268, CDK17, LEO1, MIA3, CCDC28A-AS1, COL27A1, RNF25, EDC4, EXOSC1, SNX5, SRSF10, RAD23B, EIF4E2, SLC25A53,
SF3A1, ALG2, ATP13A3, ABRAXAS2, TSNAXIP1, LTAP1, SYF2, IP6K2, EXD3, MARCHF8, CRIPT, NUF2, RAB7A, NOL12, ZMYM4, DSTN, KIF2A, TRAPPC3, ERCC6L2, CANT1, IQCK, WASF2, PPP1R35, ZNF605, HSP90AA1,
LETM1, WDR48, POLE3, NPAT, ELP3, SETMAR, TRUB1
